# Vitamin B2 (riboflavin) metabolism

Organism: Homo sapiens
Source: EHMN, ConsensusPathDB

Genes (5):
- ACP3 (acid phosphatase 3)
- ENPP2 (ectonucleotide pyrophosphatase/phosphodiesterase 2)
- ENPP3 (ectonucleotide pyrophosphatase/phosphodiesterase 3)
- ACP6 (acid phosphatase 6, lysophosphatidic)
- ENPP1 (ectonucleotide pyrophosphatase/phosphodiesterase 1)
